TNFRSF11B (Homo sapiens): relations recorded in MSigDB transcription factor motif sets

TNFRSF11B has its expression controlled by STAT5A; STAT6.